# ZNF669 (zinc finger protein 669)

Organism: Homo sapiens
Source: ChEA3 tissue library, urinary
Content: genes co-expressed with the factor in samples of this tissue

Co-expressed genes (300):
DNAAF10, LIAS, CEP63, GRK4, ZNF660, GTPBP8, PPIL3, DRC9, LIPT1, GUSBP5, SNIP1, CYP20A1, MISO1, C2orf15, SLC9B1, EFHB, CD160, RP11-310N16.1, TM4SF20, ANAPC1P1, NDST3, RP5-994D16.11, NME6, RPLP0P2, TMPRSS12,
RP11-362F19.2, METTL14, ANKRD45, MITD1, RP11-730A19.5, ZNF35, FAM161A, DDX50P1, TMEM169, ABHD18, ZC3H8, CEP135, CFAP299, CTD-2206N4.4, CLHC1, CCDC158, AC010886.2, ZNF684, TMEM17, SLIRP-OT1, ASZ1, SNHG33, AF111168.1, FNBP1P1, ZRANB3,
LCTL, ZCWPW2, ZNF620, SPATA33, UQCRHL, CENPL, USP26, CTD-2651B20.5, AL023875.1, PRORY, RP1-217P22.2, PRPF38B, RP11-231P20.6, SYCP1, AL590235.1, AC144530.1, RP3-499B10.3, IARS2P1, ZNF677, ADCY10, LRRFIP1P1, ZNF876P, HAUS3, RP11-271C24.3, ASB14,
MPHOSPH10, SERPINB10, NME9, PNPLA5, DNTTIP2, OTUD6A, AGBL4, HSD17B7, POLN, EBLN2, AC073052.1, RP11-805L22.2, LRRC37A5P, TLCD3B, ASB18, RP11-386I23.1, FLACC1, CLLU1, C1orf52, PRORSD1P, IFT54, DRAXIN, IRGM, DYDC1, NPHP1,
RPL18AP7, KIN, DDX59, RBM44, LYRM4, RP11-809N15.3, CASP6, FSAF1, GRM6, RP11-111M22.2, RP11-597D13.7, LRRC34, ZCCHC4, GJD4, LARP1B, RP11-20O24.4, CCDC27, ZFP69B, TSLIG2, CFAP210, CIMIP5, FAAP24, DYNLT2B, KCNMB3, DHX36,
EIF4E, TEDDM1, THAP6, RP11-624J6.2, PRR23C, OCLM, PAPOLG, ZNF619, ZG16, IMPG2, RBM22P2, TRIM61, SLC13A5, EEF1A1P25, DNAJB7, C3orf62, EXOG, CFAP107, OR4F13P, DBR1, RFTN2, SPDYA, ARL13B, ZNF2, RPL6P2,
KCTD6, HDIP1, PPIG, CIDECP1, IHO1, NSRP1, AL356289.1, MRPL48, SLC4A1AP, ZNHIT3, CRIPTOP6, CIBAR1P2, RP5-966M1.7, ZNF492, ZNF595, COA8, MYCBPAP, ISY1, C12orf43, RP11-483G21.3, RPL29P25, OR7D2, ZNF90P1, ZNF570, ATCAY,
ATAD3C, PP2D1, MOGAT3, PINLYP, WDR12, C1orf174, ST7L, RP11-401N16.2, ANKUB1, RAB33B, ABHD1, QTRT2, RP11-15G8.1, GPALPP1, RP11-484L7.1, ZMYM6, KCTD19, PTGES3L, TMEM41A, RP11-354K4.1, LETM2, CRIPTO3, AC006026.1, RP11-203F10.6, RP11-531F16.3,
NUP35, PUS10, FBXO36, CTD-2521M24.4, CYP1A2, LEKR1, FBXO48, HNRNPA1P39, TRNAU1AP, RP11-536L3.4, PABIR3, CD300LD, MPLKIP, SENP7, RP11-234A1.1, AL365202.1, TCF23, PDCD10, KCNA7, NSUN3, ZNF843, TUBD1, SLC19A4P, CIART, ZNF835,
SERBP1P5, C3orf49, PRLHR, TSPAN19, PSMD10P2, PHOSPHO2, PABPC1P1, PGAM1P6, RP11-490K7.4, ARHGEF33, LRRC53, DDX18, UBXN2A, CEP19, RP11-503N18.5, PTPN2, SNRNP35, TTC32, UTP11, RPAIN, RP11-44F14.1, RP11-451F14.1, CTD-3006G17.2, SPMIP5, RP11-101O6.2,
SPMIP3, RNF115, CA6, NUP210L, CHST6, RP11-102M11.1, APOBEC4, ZNF326, PDC, ERMN, RP11-214O14.1, RP11-214J9.1, RP1-34L19.1, AC073410.1, ZNF674, CEP41, SCRN3, OPRD1, MGAT4EP, B3GALNT2, ELOCP33, EGFEM1P, TBC1D27P, DNAJC2, ZBBX,
RRP15, CEP76, METTL5, RP11-58E21.1, EEF1B2P7, ARMC8, CAGE1, GRM7, FABP2, RP11-762H8.2, CCDC81, C1orf141, CEP97, OR7E100P, STRC, RP11-343H5.4, SHOX, IFT20, PDZD9, PIGX, GORAB, ELOCP19, SETP10, NLRP12, WFDC11
